Organism: Candida dubliniensis CD36
Source: Gene Ontology annotations
Aspect: biological process
Evidence codes: IEA electronic annotation

Genes annotated directly (1):
- CDC24 (Rho family guanine nucleotide exchange factor): acts upstream of or within, IEA

GO term: positive regulation of bipolar cell growth
Any process that activates or increases the frequency, rate or extent of bipolar cell growth, polarized growth from both ends of a cell.
Identifier: GO:0051518
Synonyms: up regulation of bipolar cell growth; up-regulation of bipolar cell growth; upregulation of bipolar cell growth
Parent terms: is a positive regulation of unidimensional cell growth; is a regulation of bipolar cell growth
Regulates: positively regulates bipolar cell growth
